# regulation of canonical Wnt signaling pathway (GO:0060828)

Organism: Drosophila melanogaster
Source: FlyEnrichr library GO Biological Process 2018
Set type: genes annotated to a Gene Ontology biological process

Genes (67):
- SoxN (SoxNeuro)
- phyl (phyllopod)
- rept (reptin)
- Pp1-87B (Protein phosphatase 1 at 87B)
- Diap1 (Death-associated inhibitor of apoptosis 1)
- dlp (dally-like)
- Cul1 (Cullin 1)
- dally (division abnormally delayed)
- Sin3A (Sin3A)
- kto (kohtalo)
- pbl (pebble)
- slmb (supernumerary limbs)
- tws (twins)
- CtBP (C-terminal Binding Protein)
- pont (pontin)
- Axn (Axin)
- botv (brother of tout-velu)
- hyx (hyrax)
- Nek2 (Nek2)
- Swim (Secreted Wg-interacting molecule)
- gish (gilgamesh)
- SkpA (SKP1-related A)
- mts (microtubule star)
- tum (tumbleweed)
- Coop (Corepressor of Pangolin)
- ttv (tout-velu)
- flw (flapwing)
- Cow (Carrier of Wingless)
- Hipk (Homeodomain interacting protein kinase)
- Ssdp (Sequence-specific single-stranded DNA-binding protein)
- TER94 (Transitional endoplasmic reticulum 94)
- Apc2 (Adenomatous polyposis coli 2)
- nkd (naked cuticle)
- Pp1alpha-96A (Protein phosphatase 1alpha at 96A)
- Rho1 (Rho1)
- hyd (hyperplastic discs)
- Bili (Band4.1 inhibitor LRP interactor)
- gro (groucho)
- Usp8 (Ubiquitin specific protease 8)
- apolpp (apolipophorin)
- nito (spenito)
- lic (licorne)
- RanBP3 (Ran binding protein 3)
- trbd (trabid)
- Apc (APC-like)
- Roc1a (Regulator of cullins 1a)
- Usp47 (Ubiquitin specific protease 47)
- Wnk (Wnk kinase)
- ebd1 (earthbound 1)
- skd (skuld)
- nej (nejire)
- hpo (hippo)
- otk (off-track)
- nmo (nemo)
- Notum (notum)
- Mmp2 (Matrix metalloproteinase 2)
- wts (warts)
- ewg (erect wing)
- dco (discs overgrown)
- Tnks (tankyrase)
- Klp64D (Kinesin-like protein at 64D)
- Sulf1 (Sulfated)
- pav (pavarotti)
- Gint3 (GDI interacting protein 3)
- CkIalpha (Casein kinase Ialpha)
- sgg (shaggy)
- spen (split ends)
